Transcription factor: ZXDB (zinc finger X-linked duplicated B)
Species: Homo sapiens
Database: TransmiR v3, ChIP-seq

Level 1: binding at a predicted promoter (49):
- hsa-mir-10395
- hsa-mir-12135
- hsa-mir-12136
- hsa-mir-1302-10
- hsa-mir-1302-3
- hsa-mir-146b
- hsa-mir-2467
- hsa-mir-26a-2
- hsa-mir-26b
- hsa-mir-3064
- hsa-mir-3132
- hsa-mir-3150a
- hsa-mir-3176
- hsa-mir-3185
- hsa-mir-3188
- hsa-mir-3202-1
- hsa-mir-3913-1
- hsa-mir-3913-2
- hsa-mir-3939
- hsa-mir-4440
- hsa-mir-4441
- hsa-mir-4638
- hsa-mir-4706
- hsa-mir-4716
- hsa-mir-4750
- hsa-mir-4999
- hsa-mir-5004
- hsa-mir-5047
- hsa-mir-5087
- hsa-mir-5188
- hsa-mir-5587
- hsa-mir-5690
- hsa-mir-591
- hsa-mir-6073
- hsa-mir-6077
- hsa-mir-6132
- hsa-mir-615
- hsa-mir-629
- hsa-mir-639
- hsa-mir-640
- hsa-mir-6501
- hsa-mir-6505
- hsa-mir-671
- hsa-mir-6737
- hsa-mir-6754
- hsa-mir-6842
- hsa-mir-6859-2
- hsa-mir-6872
- hsa-mir-760

Level 2: binding at a promoter supported by high-throughput data (90):
- hsa-let-7i
- hsa-mir-1236
- hsa-mir-1248
- hsa-mir-1268b
- hsa-mir-1278
- hsa-mir-1285-1
- hsa-mir-1303
- hsa-mir-1304
- hsa-mir-1322
- hsa-mir-1539
- hsa-mir-1914
- hsa-mir-194-1
- hsa-mir-215
- hsa-mir-2277
- hsa-mir-30c-1
- hsa-mir-30e
- hsa-mir-3115
- hsa-mir-3157
- hsa-mir-3164
- hsa-mir-3192
- hsa-mir-3655
- hsa-mir-3677
- hsa-mir-3912
- hsa-mir-4295
- hsa-mir-449a
- hsa-mir-449b
- hsa-mir-449c
- hsa-mir-4512
- hsa-mir-4642
- hsa-mir-4707
- hsa-mir-4721
- hsa-mir-4727
- hsa-mir-4730
- hsa-mir-4749
- hsa-mir-4751
- hsa-mir-4774
- hsa-mir-4781
- hsa-mir-5009
- hsa-mir-5088
- hsa-mir-5089
- hsa-mir-5091
- hsa-mir-5094
- hsa-mir-548an
- hsa-mir-548aw
- hsa-mir-548bb
- hsa-mir-548d-1
- hsa-mir-548o-2
- hsa-mir-551b
- hsa-mir-553
- hsa-mir-5687
- hsa-mir-5697
- hsa-mir-597
- hsa-mir-598
- hsa-mir-614
- hsa-mir-630
- hsa-mir-632
- hsa-mir-647
- hsa-mir-6719
- hsa-mir-6728
- hsa-mir-6729
- hsa-mir-6741
- hsa-mir-6759
- hsa-mir-6766
- hsa-mir-6767
- hsa-mir-6784
- hsa-mir-6797
- hsa-mir-6801
- hsa-mir-6802
- hsa-mir-6803
- hsa-mir-6804
- hsa-mir-6806
- hsa-mir-6816
- hsa-mir-6831
- hsa-mir-6840
- hsa-mir-6854
- hsa-mir-6857
- hsa-mir-6859-3
- hsa-mir-6866
- hsa-mir-6875
- hsa-mir-6877
- hsa-mir-6878
- hsa-mir-6894
- hsa-mir-6895
- hsa-mir-7106
- hsa-mir-761
- hsa-mir-7703
- hsa-mir-7851
- hsa-mir-877
- hsa-mir-933
- hsa-mir-940
